Organism: Mus musculus
Source: miEAA, miRTarBase mature

microRNAs (13):
mmu-miR-194-5p, mmu-miR-1970, mmu-miR-25-3p, mmu-miR-32-5p, mmu-miR-329-3p, mmu-miR-362-3p, mmu-miR-363-3p, mmu-miR-367-3p, mmu-miR-466i-3p, mmu-miR-466q, mmu-miR-543-3p, mmu-miR-92a-3p, mmu-miR-92b-3p

microRNA set: Tagap1
